# Lymphoma B-Cell

Organism: Mus musculus
Source: miEAA, miRWalk Diseases mature

microRNAs (1):
- mmu-miR-17-5p
